Ulnar Claw
Homo sapiens, Harmonizome dataset DisGeNET Gene-Disease Associations

An abnormal hand position characterized by hyperextension of the fourth and fifth fingers at the metacarpophalangeal joints and flexion of the interphalangeal joints of the same fingers such that they are curled towards the palm. (Human Phenotype Ontology, HP_0001178)

Link: https://www.disgenet.org/browser/0/1/0/C4025799
Set type: disease
Association: gene-disease associations curated from genetic association studies
Measurement: genetic association by data aggregation from genome-wide association and other genetic association studies

Genes (9):
EGR2, GDAP1, HSPB1, MPV17, MPZ, NEFL, PMP22, PRX, SBF2
